GO term: cyclin-dependent protein serine/threonine kinase activator activity
Species: Macaca mulatta
Database: Gene Ontology annotations
Description: Binds to and increases the activity of a cyclin-dependent protein serine/threonine kinase.
Identifier: GO:0061575
Parent terms: is a cyclin-dependent protein serine/threonine kinase regulator activity; is a protein serine/threonine kinase activator activity
Aspect: molecular function
Evidence codes: IBA biological aspect of ancestor; IEA electronic annotation

Genes annotated directly (3):
- CCNT1 (cyclin T1): enables, IBA; IEA
- CDK5R1 (cyclin dependent kinase 5 regulatory subunit 1): enables, IBA; IEA
- CDK5R2 (cyclin dependent kinase 5 regulatory subunit 2): enables, IBA; IEA

Genes annotated directly: enables, IEA (6):
- CCNB1 (cyclin B1)
- CCND1 (cyclin D1)
- CCND2 (cyclin D2)
- CCND3 (cyclin D3)
- MNAT1 (MNAT1 component of CDK activating kinase)
- TIGAR (TP53 induced glycolysis regulatory phosphatase)

Genes annotated directly: enables, IBA (10):
CCNK, CCNT2, CCNYL1, CKS1B, CKS2, LOC114674380, LOC114674388, LOC700258, LOC704495, LOC715684
